# Ketosis

Organism: Mus musculus
Source: Rat Genome Database disease ontology annotations
Evidence codes: EXP inferred from experiment; ISO sequence orthology

A condition characterized by an abnormally elevated concentration of KETONE BODIES in the blood (acetonemia) or urine (acetonuria). It is a sign of DIABETES COMPLICATION, starvation, alcoholism or a mitochondrial metabolic disturbance (e.g., MAPLE SYRUP URINE DISEASE).

Genes annotated directly (11):
- Oplah (5-oxoprolinase (ATP-hydrolysing)): ISO from ClinVar PMID:25741868
- Pah (phenylalanine hydroxylase): ISO from ClinVar PMID:11461190
- Pts (6-pyruvoyl-tetrahydropterin synthase): ISO from ClinVar PMID:11388593
- Ivd (isovaleryl coenzyme A dehydrogenase): ISO from ClinVar PMID:25741868
- Atp1a3 (ATPase, Na+/K+ transporting, alpha 3 polypeptide): ISO from ClinVar PMID:20301294
- Ins1 (insulin I): EXP from CTD PMID:29420703
- Ca5a (carbonic anhydrase 5A): ISO from ClinVar PMID:25741868
- Ndufb3 (NADH:ubiquinone oxidoreductase subunit B3): ISO from ClinVar
- Acat1 (acetyl-Coenzyme A acetyltransferase 1): ISO from ClinVar PMID:11161836
- Slc16a1 (solute carrier family 16 (monocarboxylic acid transporters), member 1): ISO from ClinVar
- Oxct1 (3-oxoacid CoA transferase 1): ISO from ClinVar PMID:25741868

Further genes annotated to more specific terms (9):
Aqp2, Hnf4a, Ins2, Insr, Kcnj11, Mefv, Pax4, Pdx1, Serpina7

Identifier: DOID:9006253
Synonyms: Acetonemia; Acetonuria; Ketoacidemia; Ketoacidosis; Ketoaciduria; Ketonemia
Parent terms: is a Acidoses
Child terms with annotated genes: diabetic ketoacidosis (9); Monocarboxylate Transporter 1 Deficiency (1)
